MP:0004486 decreased response of heart to induced stress
Mus musculus, Enrichr library MGI Mammalian Phenotype 2017

Set type: genes associated with a phenotype

Genes (25):
Acp1, Agtr2, Camk2d, Camta2, Cavin4, Csrp3, Dusp6, Dusp8, Ednrb, Fhl1, Gata4, Grk5, Jund, Klf5, Maoa, Map3k2, Map3k5, Mir22, Nfatc3, Pde9a, Ppp3cb, Prkca, Rps6ka2, Slc9a1, Tlr4
